CDC20
Homo sapiens, Enrichr library BioPlex 2017

Set type: proteins that physically interact with the named protein or belong to its complex
Resource: http://bioplex.hms.harvard.edu/

Genes (17):
- BUB1 (BUB1 mitotic checkpoint serine/threonine kinase)
- CCT3 (chaperonin containing TCP1 subunit 3)
- CKS2 (CDC28 protein kinase regulatory subunit 2)
- SKP2 (S-phase kinase associated protein 2)
- MAD2L1BP (MAD2L1 binding protein)
- PCDHAC2 (protocadherin alpha subfamily C, 2)
- YARS2 (tyrosyl-tRNA synthetase 2)
- CCNA2 (cyclin A2)
- ZNRD2 (zinc ribbon domain containing 2)
- CKS1B (CDC28 protein kinase regulatory subunit 1B)
- BUB1B (BUB1 mitotic checkpoint serine/threonine kinase B)
- CDK2 (cyclin dependent kinase 2)
- ANAPC16 (anaphase promoting complex subunit 16)
- BUB3 (BUB3 mitotic checkpoint protein)
- CCT7 (chaperonin containing TCP1 subunit 7)
- CDK1 (cyclin dependent kinase 1)
- EP300 (EP300 lysine acetyltransferase)
